Gene set: RPL3L
Species: Homo sapiens
Database: Harmonizome dataset Pathway Commons Protein-Protein Interactions
Description: ribosomal protein L3-like. This gene encodes a protein that shares sequence similarity with ribosomal protein L3. The protein belongs to the L3P family of ribosomal proteins. Unlike the ubiquitous expression of ribosomal protein genes, this gene has a tissue-specific pattern of expression, with the highest levels of expression in skeletal muscle and heart. It is not currently known whether the encoded protein is a functional ribosomal protein or whether it has evolved a function that is independent of the ribosome. [provided by RefSeq, Jul 2008] (NCBI Entrez Gene Database, 6123)
Link: http://www.ncbi.nlm.nih.gov/gene/6123
Set type: interacting protein
Association: protein-protein associations from low-throughput or high-throughput protein-protein interaction data
Measurement: association by data aggregation

Genes (226):
ACAD11 ACTB ACTN1 ACTN3 ACTR3 AKAP9 ANAPC5 ANKFY1 AP2A1 APP ARPC2 ASB2 ASCC3 ATG2A ATXN2L BICD1 BRD8 CCAR1 CCDC106 CDC16 CDC5L CGN CHM CLASP2 CLCF1
CNN1 COPB2 COPG2 CPSF6 CPT1A CTNNB1 CTTN CWC15 CWC27 DDX10 DDX24 DDX39A DDX3X DDX41 DDX50 DLGAP4 DNTTIP1 EDC4 EEF1A2 EIF1AX EPB41L5 ESR1 ESR2 FAM120A FARS2
FIP1L1 FLG FLNB FLNC FMR1 FTSJ3 G3BP2 GFAP GIGYF1 GNB3 GNL2 GNL3 GOLGA3 GOLGA4 GSN GSPT1 GTF3C1 GTF3C4 GTF3C5 GTPBP4 H1-2 HCFC1 HCFC2 HEATR4 HP1BP3
HR HSPA6 HSPA8 HTATSF1 KATNAL2 KHDRBS1 KRI1 LAD1 LARP1 LAS1L LONP1 LRRC1 LRRC59 LYAR MED1 MED12 MED13 MED14 MED16 MED17 MED23 MED24 MED27 MED4 MIDEAS
MRPL44 MRPL45 MRPS15 MRPS2 MRPS21 MRPS22 MRPS27 MRPS31 MRPS5 MRPS9 MTA2 MYBBP1A MYL6 MYLK2 MYO1C MYO3B NAT10 NBPF8 NCBP1 NCOA3 NOP56 NRIP1 NUFIP2 NUP205 NUP214
NUP62 PABPC1L PABPC3 PABPC5 PBRM1 PELP1 PES1 PIK3R4 PKP3 PRDX3 PRDX4 PREPL PRKDC PRKRA PROSER2 PRPF31 PRPH PRRC2C PSMD1 PTCD3 RACK1 RALY RBM10 RBM14 RBM25
RBM43 RBM47 RBMXL2 RMDN3 RMP64 RNH1 RPF2 RPL13AP3 RPL17 RPL18A RPL22L1 RPL23 RPL23A RPL29 RPL32 RPL36 RPL36AL RPL6 RPL7 RPL7A RPLP0 RPS11 RPS13 RPS16 RPS18
RPS24 RPS25 RPS26 RPS27L RPS3 RPS4X RPS4Y1 RPS6 RPS7 RPS9 RRBP1 RRP12 RTCB SCN1A SEC11A SEC11C SERBP1 SF3A1 SF3B3 SIN3A SIPA1L2 SLC7A6 SMARCA5 SMARCC2 SMC1A
SMN2 SMTN SND1 SPCS1 SPCS2 SPCS3 SPRR1B SRSF2 SRSF5 SSR1 SYNGAP1 TAF15 TCOF1 TEX10 THOC6 TOGARAM1 TRIM24 UBAP2 UBC UIMC1 UPF1 USP10 VIM WDR18 WDR36
WDR62
